paracetamol pharmacokinetics pathway
Homo sapiens, Rat Genome Database Pathway Ontology annotations

The pathway of processing - absorption, distribution, metabolism or elimination - of paracetamol, a widely used analgesic known as acetaminophen. Genetic variations can result in changes in the availability of the drug.

Identifier: PW:0001525
Synonyms: acetaminophen pharmacokinetics pathway
Parent terms: is a paracetamol drug pathway
Evidence codes: EXP inferred from experiment; ISO sequence orthology; TAS traceable author statement

Genes annotated directly (11):
- ABCC2 (ATP binding cassette subfamily C member 2): TAS PMID:23462933
- ABCC3 (ATP binding cassette subfamily C member 3): TAS PMID:23462933
- ABCC4 (ATP binding cassette subfamily C member 4 (PEL blood group)): EXP from SMPDB; TAS PMID:23462933
- ABCG2 (ATP binding cassette subfamily G member 2 (JR blood group)): EXP from SMPDB; TAS PMID:23462933
- CYP2E1 (cytochrome P450 family 2 subfamily E member 1): EXP from SMPDB; ISO PMID:23462933
- SULT1A1 (sulfotransferase family 1A member 1): EXP from SMPDB; TAS PMID:23462933
- SULT1A3 (sulfotransferase family 1A member 3): EXP from SMPDB; TAS PMID:23462933
- SULT1A4 (sulfotransferase family 1A member 4): TAS PMID:23462933
- SULT1E1 (sulfotransferase family 1E member 1): EXP from SMPDB; TAS PMID:23462933
- UGT1A1 (UDP glucuronosyltransferase family 1 member A1): EXP from SMPDB; TAS PMID:23462933
- UGT1A6 (UDP glucuronosyltransferase family 1 member A6): EXP from SMPDB; TAS PMID:23462933

Genes annotated directly: EXP from SMPDB (22):
- ABCC5 (ATP binding cassette subfamily C member 5)
- GSTP1 (glutathione S-transferase pi 1)
- ABCB1 (ATP binding cassette subfamily B member 1)
- GSTT1 (glutathione S-transferase theta 1)
- SULT2A1 (sulfotransferase family 2A member 1)
- CYP3A4 (cytochrome P450 family 3 subfamily A member 4)
- HSP90B1 (heat shock protein 90 beta family member 1)
- PDIA4 (protein disulfide isomerase family A member 4)
- PPIB (peptidylprolyl isomerase B)
- PDIA6 (protein disulfide isomerase family A member 6)
- CYP2A6 (cytochrome P450 family 2 subfamily A member 6)
- HYOU1 (hypoxia up-regulated 1)
- CYP1A2 (cytochrome P450 family 1 subfamily A member 2)
- HSPA5 (heat shock protein family A (Hsp70) member 5)
- UGT1A9 (UDP glucuronosyltransferase family 1 member A9)
- SDF2L1 (stromal cell derived factor 2 like 1)
- PDIA2 (protein disulfide isomerase family A member 2)
- CYP2D6 (cytochrome P450 family 2 subfamily D member 6 (gene/pseudogene))
- UGT2B15 (UDP glucuronosyltransferase family 2 member B15)
- ERP29 (endoplasmic reticulum protein 29)
- ABCC1 (ATP binding cassette subfamily C member 1 (ABCC1 blood group))
- DNAJB11 (DnaJ heat shock protein family (Hsp40) member B11)
